# Neural Stem/Precursor Cells

Organism: Homo sapiens
Source: Enrichr library PanglaoDB Augmented 2021
Set type: marker genes of a cell type
Resource: https://panglaodb.se/

Genes (152):
ACTL6B, ADCYAP1R1, ADGRA1, ADGRL3, ALDOC, APLP1, APOE, ARNT2, ARX, ASCL1, ASCL2, ASTN1, BARHL2, BRSK2, BTBD17, CACNG4, CACNG7, CAMKV, CBX3, CCDC177, CCND2, CDK5R2, CELF3, CERS1, CLVS2,
CNTFR, CNTN2, CRMP1, CSPG5, CSRNP3, CTNND2, DBX1, DCLK1, DCX, DLL3, DLX1, DLX2, DLX5, DNER, DPYSL5, EFNB3, ELAVL3, EOMES, FABP7, GAP43, GFAP, GPM6B, GRIA2, GRIK3, HES5,
HOPX, ID4, IFI44, IFIT1, IGF1R, IGFBP3, INA, INAFM2, INSM1, ISG15, KCNIP1, KCNQ2, KIF1A, KLHDC8A, LHX9, LINGO1, LRRC4B, LY6H, MAGEL2, MAP2, MAP6, MAPK4, MEGF10, MEIS3, MGAT5,
MSI1, NACAD, NCAN, NEUROD1, NEUROD4, NEUROG1, NEUROG2, NHLH1, NKAIN1, NKAIN4, NPAS3, NXPH1, NYAP1, OPCML, OTX1, P2RX7, PAK5, PARP12, PBK, PCDH19, PCDH8, PHF21B, PHYHIPL, PITX2, PLEKHH2,
PLP1, PLPPR5, POU3F2, POU3F3, POU3F4, PPP1R17, PROM1, PRSS56, PTN, PTPRZ1, RBM3, RGS8, RHBDL3, RIMS4, RND2, RND3, S100A6, S100B, SALL3, SCRT1, SEMA5B, SHOX2, SLC17A6, SLC1A3, SLC35F1,
SLC8A2, SLITRK1, SNAP91, SOX1, SOX2, SOX21, SOX3, SOX9, SP8, SP9, SRRM3, STMN2, STOX2, SULT4A1, TAGLN3, TLR3, TMEM151B, TMEM200C, TMEM59L, TMTC4, TOX3, TRAPPC13P1, TUBB2B, ZCCHC12, ZDHHC22,
ZIC1, ZNF536
